# TFIIIA-class transcription factor binding

Organism: Mus musculus
Source: Gene Ontology annotations
Aspect: molecular function
Evidence codes: ISO sequence orthology

Binding to an RNA polymerase III transcription factor of the TFIIIA class, one of the factors involved in formation of the preinitiation complex (PIC) at RNA polymerase III promoters.

Genes annotated directly (1):
- Optn (optineurin): enables, ISO

Identifier: GO:0001155
Parent terms: is a RNA polymerase III general transcription initiation factor binding
